GOBP_CORNIFICATION
Homo sapiens, MSigDB 2026.2.Hs, GO biological process

cornification

Exact source: GO:0070268

Members (15):
LIPK, LIPN, KRT2, PI3, FLG, KRT1, LIPM, CERS3, CASP14, CDSN, SPRR1A, TGM1, KLK5, SPRR2E, KRT10
